GO term: positive regulation of cellular response to hypoxia
Species: Homo sapiens
Database: Gene Ontology annotations
Description: Any process that activates or increases the frequency, rate or extent of cellular response to hypoxia.
Identifier: GO:1900039
Synonyms: activation of cellular response to hypoxic stress; activation of cellular response to lowered oxygen tension; positive regulation of cellular response to hypoxic stress; positive regulation of cellular response to lowered oxygen tension; up regulation of cellular response to hypoxic stress; up regulation of cellular response to lowered oxygen tension
Parent terms: is a positive regulation of cellular process; is a positive regulation of response to stimulus; is a regulation of cellular response to hypoxia
Regulates: positively regulates cellular response to hypoxia
Aspect: biological process
Evidence codes: IDA direct assay; IEA electronic annotation; ISS sequence or structural similarity

Genes annotated directly (5):
- DNMT3A (DNA methyltransferase 3 alpha): involved in, IEA
- KCNK2 (potassium two pore domain channel subfamily K member 2): involved in, IEA
- GRM5 (glutamate metabotropic receptor 5): involved in, IEA
- MIR21 (microRNA 21): involved in, ISS (occurs in lung)
- MIR145 (microRNA 145): acts upstream of or within, IDA (occurs in cerebral cortex neuron) PMID:31150684
